Organism: Homo sapiens
Source: Enrichr library Jensen COMPARTMENTS
Set type: proteins located in a subcellular compartment
Resource: http://compartments.jensenlab.org/

Genes (68):
AATF, ACTN4, AKAP9, ARPC1A, ASPSCR1, BBOX1, BCL2L11, BLOC1S2, CA6, CABP2, CALM1, CALM2, CALM3, CDK11A, CDK11B, COX5A, DAAM1, DAB2, DBN1, DLGAP1, DYNLL1, ERAS, EXOC6, FMN1, FSCN1,
FSCN3, GUK1, HIPK3, KIF1A, KIF1C, KLC1, LHX2, MGAM, MLPH, MYO1A, MYO1B, MYO1C, MYO1E, MYO5A, MYO5B, MYO5C, MYO7B, MYO9B, NKRF, NOS1, NR0B1, PCLO, PDHX, RAB10, RAB11A,
RAB11B, RAB11FIP5, RAB27A, RILPL2, RPH3A, SHROOM3, SIX1, SIX3, SNORD50A, SPIRE2, SV2A, SYBU, TMOD4, TRIM17, TRIM3, VANGL2, WDTC1, YJU2B

Set: Myosin V complex
